Set: pwwp
Species: Homo sapiens
Database: Harmonizome dataset GeneRIF Biological Term Annotations
Set type: biological term
Association: gene-biological term associations from literature-supported statements describing functions of genes
Measurement: association by literature curation

Genes (9):
HDGF, MUM1, NOVA1, MSH6, BRPF1, SCML2, ZMYND11, TOX4, PSIP1
